# C2orf74

Organism: Homo sapiens
Source: miEAA, miRTarBase mature

microRNAs (2):
hsa-miR-15a-5p, hsa-miR-16-5p
